microRNA set: cap1 mRNA methylation (GO:0097309)
Species: Mus musculus
Database: miEAA, GO Annotations indirect mature

microRNAs (4):
mmu-miR-1192, mmu-miR-17-5p, mmu-miR-19b-3p, mmu-miR-495-3p
